PACRG (Homo sapiens): relations recorded in MSigDB transcription factor motif sets

PACRG has its expression controlled by MEIS1; MIF; NRF1; PAX2; RFX1; SP1; TAL1; TCF3; ZBTB18; ZEB1.